Organism: Xenopus laevis
Source: Gene Ontology annotations
Aspect: biological process
Evidence codes: IEA electronic annotation

Genes annotated directly (1):
- bbs1.L (Bardet-Biedl syndrome 1 L homeolog): acts upstream of or within, IEA

Further genes annotated to more specific terms (2):
nxnl2.L, nxnl1.L

GO term: retina homeostasis
A tissue homeostatic process involved in the maintenance of an internal equilibrium within the retina of the eye, including control of cellular proliferation and death and control of metabolic function.
Identifier: GO:0001895
Parent terms: is a tissue homeostasis
Child terms with annotated genes: photoreceptor cell maintenance (2)
